PD119470
Homo sapiens, Probes & Drugs

Targets (8):
- ST14 (ST14 transmembrane serine protease matriptase): biochemical pActivity 6.38
- KLK7 (kallikrein related peptidase 7): biochemical pActivity 6.18
- RORC (RAR related orphan receptor C): biochemical pActivity 5.05
- NPSR1 (neuropeptide S receptor 1): biochemical pActivity 4.6
- RAB9A (RAB9A, member RAS oncogene family): biochemical pActivity 5.55
- KLK5 (kallikrein related peptidase 5): biochemical pActivity 6.85
- KLK14 (kallikrein related peptidase 14): biochemical pActivity 6.01
- GAA (alpha glucosidase): biochemical pActivity 4.9
